# AC096664.3

Organism: Homo sapiens
Source: LncTarD

Positively regulated targets (2):
- ABCG1 (ATP binding cassette subfamily G member 1): Atherosclerosis, cholesterol homeostasis(+); PMID 30938872
- PPARG (peroxisome proliferator activated receptor gamma): Atherosclerosis, transcriptional regulation, cholesterol homeostasis(+); PMID 30938872
